Organism: Aspergillus nidulans FGSC A4
Source: Gene Ontology annotations
Aspect: biological process
Evidence codes: IEA electronic annotation

Genes annotated directly (1):
- cdcA (phosphoprotein phosphatase CDC14): involved in, IEA

Further genes annotated to more specific terms (3):
ANIA_00253, ANIA_04555, ANIA_05406

GO term: DNA conformation change
A cellular process that results in a change in the spatial configuration of a DNA molecule. A conformation change can bend DNA, or alter the, twist, writhe, or linking number of a DNA molecule.
Identifier: GO:0071103
Synonyms: DNA conformation modification
Parent terms: is a chromosome organization
Child terms with annotated genes: DNA topological change (3)
